Gene list: middle frontal gyrus
Species: Homo sapiens
Database: Harmonizome dataset TISSUES Text-mining Tissue Protein Expression Evidence Scores
Description: It makes up about one-third of the frontal lobe of the human brain. A gyrus is one of the prominent bumps or ridges on the surface of the human brain. The middle frontal gyrus, like the inferior frontal gyrus and the superior frontal gyrus, is more of a region than a true gyrus. The borders of the middle frontal gyrus are the inferior frontal sulcus below; the superior frontal sulcus above; and the precentral sulcus behind. (BRENDA Tissue and Enzyme Source Ontology, BTO_0004834)
Set type: tissue
Association: protein-tissue associations from automated text-mining of biomedical literature
Measurement: association by text-mining

Genes (63):
MFGE8 DAOA DTNBP1 ANKRD54 TMEM106B SMUG1 AGRN GRN MTR GPAA1 PHIP CLIP1 KLK4 SYVN1 HRC HIP1 PRSS3 COMT ADAMTS2 SLCO2A1 APOE OPN3 MAPK14 PTGES WASF3
PTGES2 CACNA1C NCF4 MED12 POU3F4 FANCL PDE8B CKAP2 LRP5 C9orf72 SDHA HTT YWHAQ NCOA2 CD9 PCSK7 FXN CD3D EFS TARDBP KAT2B UBE2K OPN4 TBP FMR1
PPIA SP6 AHSG CYP19A1 IDH1 MAPT SCN8A NRG1 VCAN LEP BCHE PSEN1 CAMP
